nci-h69 cell
Homo sapiens, Harmonizome dataset TISSUES Text-mining Tissue Protein Expression Evidence Scores

Human Caucasian lung small cell carcinoma cell line. (BRENDA Tissue and Enzyme Source Ontology, BTO_0003022)

Set type: tissue
Association: protein-tissue associations from automated text-mining of biomedical literature
Measurement: association by text-mining

Genes (94):
- TUBG2 (tubulin gamma 2)
- GPX6 (glutathione peroxidase 6)
- GPX8 (glutathione peroxidase 8 (putative))
- PCSK9 (proprotein convertase subtilisin/kexin type 9)
- DUS2 (dihydrouridine synthase 2)
- TOP2B (DNA topoisomerase II beta)
- SLC44A1 (solute carrier family 44 member 1)
- TXNL1 (thioredoxin like 1)
- SIGLEC10 (sialic acid binding Ig like lectin 10)
- GPX7 (glutathione peroxidase 7)
- U2AF2 (U2 small nuclear RNA auxiliary factor 2)
- GGT6 (gamma-glutamyltransferase 6)
- GGTLC1 (gamma-glutamyltransferase light chain 1)
- TUBG1 (tubulin gamma 1)
- GGT5 (gamma-glutamyltransferase 5)
- GGT7 (gamma-glutamyltransferase 7)
- ABCC1 (ATP binding cassette subfamily C member 1 (ABCC1 blood group))
- ACKR5 (atypical chemokine receptor 5)
- SLC36A1 (solute carrier family 36 member 1)
- FUT5 (fucosyltransferase 5)
- SLC4A2 (solute carrier family 4 member 2)
- PLAU (plasminogen activator, urokinase)
- OCA2 (OCA2 melanosomal transmembrane protein)
- MIR100 (microRNA 100)
- FUT6 (fucosyltransferase 6)
- DCK (deoxycytidine kinase)
- ANKK1 (ankyrin repeat and kinase domain containing 1)
- XCR1 (X-C motif chemokine receptor 1)
- BRS3 (bombesin receptor subtype 3)
- SSTR2 (somatostatin receptor 2)
- STYK1 (STY kinase 1)
- ENO1 (enolase 1)
- GRP (gastrin releasing peptide)
- BMX (BMX non-receptor tyrosine kinase)
- GPBAR1 (G protein-coupled bile acid receptor 1)
- HOXA5 (homeobox A5)
- SLC7A5 (solute carrier family 7 member 5)
- CXCL8 (C-X-C motif chemokine ligand 8)
- TOP2A (DNA topoisomerase II alpha)
- CXCR1 (C-X-C motif chemokine receptor 1)
- MAP3K20 (mitogen-activated protein kinase kinase kinase 20)
- GALR2 (galanin receptor 2)
- HOXA1 (homeobox A1)
- ABCB1 (ATP binding cassette subfamily B member 1)
- OPRM1 (opioid receptor mu 1)
- KLK8 (kallikrein related peptidase 8)
- LGALS7 (galectin 7)
- SNRNP70 (small nuclear ribonucleoprotein U1 subunit 70)
- GAB2 (GRB2 associated binding protein 2)
- SST (somatostatin)
- HPGDS (hematopoietic prostaglandin D synthase)
- CASP3 (caspase 3)
- TUBA1A (tubulin alpha 1a)
- TRADD (TNFRSF1A associated via death domain)
- KRT4 (keratin 4)
- GPX2 (glutathione peroxidase 2)
- FUT3 (fucosyltransferase 3 (Lewis blood group))
- REST (RE1 silencing transcription factor)
- TRPC5 (transient receptor potential cation channel subfamily C member 5)
- JUN (Jun proto-oncogene, AP-1 transcription factor subunit)
- RPS6KB1 (ribosomal protein S6 kinase B1)
- TOP3A (DNA topoisomerase III alpha)
- RNASE3 (ribonuclease A family member 3)
- PRKD1 (protein kinase D1)
- CILK1 (ciliogenesis associated kinase 1)
- HEY1 (hes related family bHLH transcription factor with YRPW motif 1)
- KAT2B (lysine acetyltransferase 2B)
- STAT2 (signal transducer and activator of transcription 2)
- MCRIP2 (MAPK regulated corepressor interacting protein 2)
- BCL2L1 (BCL2 like 1)
- GPX3 (glutathione peroxidase 3)
- SLC10A2 (solute carrier family 10 member 2)
- PARP1 (poly(ADP-ribose) polymerase 1)
- MET (MET proto-oncogene, receptor tyrosine kinase)
- HNMT (histamine N-methyltransferase)
- ETV4 (ETS variant transcription factor 4)
- NLE1 (notchless homolog 1)
- GSS (glutathione synthetase)
- PROX1 (prospero homeobox 1)
- SPHK1 (sphingosine kinase 1)
- TRPC7 (transient receptor potential cation channel subfamily C member 7)
- MYCN (MYCN proto-oncogene, bHLH transcription factor)
- FUT4 (fucosyltransferase 4)
- ERCC1 (ERCC excision repair 1, endonuclease non-catalytic subunit)
- RELB (RELB proto-oncogene, NF-kB subunit)
- DPYD (dihydropyrimidine dehydrogenase)
- DNASE1 (deoxyribonuclease 1)
- BCL2 (BCL2 apoptosis regulator)
- RNASE1 (ribonuclease A family member 1, pancreatic)
- RNASEH2A (ribonuclease H2 subunit A)
- GAL (galanin and GMAP prepropeptide)
- JUND (JunD proto-oncogene, AP-1 transcription factor subunit)
- GNAQ (G protein subunit alpha q)
- NPS (neuropeptide S)
